GO term: stereocilium membrane
Species: Xenopus laevis
Database: Gene Ontology annotations
Description: The portion of the plasma membrane surrounding a stereocilium.
Identifier: GO:0060171
Parent terms: is a neuron projection membrane; part of stereocilium
Aspect: cellular component
Evidence codes: IEA electronic annotation

Genes annotated directly: located in, IEA (4):
- myo1c.L (myosin IC L homeolog)
- myo1c.S (myosin IC S homeolog)
- ripor2.L (RHO family interacting cell polarization regulator 2 L homeolog)
- ripor2.S (RHO family interacting cell polarization regulator 2 S homeolog)
